Organism: Sus scrofa
Source: Gene Ontology annotations
Aspect: molecular function
Evidence codes: IBA biological aspect of ancestor; IEA electronic annotation

Genes annotated directly (4):
- ANKRD13A (ankyrin repeat domain 13A): enables, IBA; IEA
- ANKRD13B (ankyrin repeat domain 13B): enables, IBA; IEA
- ANKRD13D (ankyrin repeat domain 13D): enables, IBA; IEA
- PLAA (phospholipase A2 activating protein): enables, IBA

Genes annotated directly: enables, IEA (6):
FAAP20, PEX1, PEX6, RIOK3, SQSTM1, VCP

Further genes annotated to more specific terms (6):
DNAJC2, JARID2, RNF169, TP53BP1, UIMC1, USP15

GO term: ubiquitin-modified protein reader activity
A molecular adaptor recognizes and binds a target protein containing a ubiquitination modification and brings the target protein into contact with another protein to allow those proteins to function in a coordinated way.
Identifier: GO:0140036
Synonyms: ubiquitin-dependent protein binding
Parent terms: is a ubiquitin-like protein reader activity
Child terms with annotated genes: ubiquitin-modified histone reader activity (6)
